Relations of Homo sapiens EYA3 in MSigDB transcription factor motif sets, through Pathway Commons

EYA3 has its expression controlled by AHR; ESR1; HNF1A; LEF1; NFE2; REPIN1; SP1; TAL1; TCF3; TCF4; TFAP4.